abolished protein localization to chromatin at replication origin
Schizosaccharomyces pombe, PomBase single-locus phenotype annotations

A cell phenotype observed in the vegetative growth phase of the life cycle in which the localization of a protein to chromatin at replication origins is abolished.

Identifier: FYPO:0005095
Synonyms: abolished protein localisation to chromatin at replication origin during vegetative growth; protein localization to chromatin at replication origin during vegetative growth abolished
Parent terms: is a abolished protein localization to chromatin during vegetative growth

Genes whose perturbation gives this phenotype (7):
- sld3 (DNA replication pre-initiation complex subunit Sld3): sld3-9A (amino_acid_mutation, Not assayed or wild type, Chromatin immunoprecipitation experiment) PMID:21593208
- rad4 (BRCT domain protein Rad4): rad4-116 (amino_acid_mutation, Not assayed or wild type, Chromatin immunoprecipitation experiment) PMID:21945095
- fim1 (fimbrin): fim1delta (deletion, microscopy) PMID:20705466
- cdc20 (DNA polymerase epsilon catalytic subunit Cdc20): cdc20-AID (fusion_or_chimera, Knockdown, Chromatin immunoprecipitation experiment) PMID:22718908
- dpb2 (DNA polymerase epsilon catalytic subunit B Dpb2): dpb2-AID (fusion_or_chimera, Knockdown, Chromatin immunoprecipitation experiment) PMID:22718908
- drc1 (DNA replication preinitiation complex assembly protein): drc1-T111A (amino_acid_mutation, Not assayed or wild type, Chromatin immunoprecipitation experiment) PMID:21593208
- hsk1 (Dbf4(Dfp1)-dependent protein kinase Hsk1): hsk1-89 (amino_acid_mutation, Not assayed or wild type, Chromatin immunoprecipitation experiment) PMID:21099360
